# chondrosarcoma

Organism: Homo sapiens
Source: Rat Genome Database disease ontology annotations
Evidence codes: EXP inferred from experiment; IAGP association of genotype and phenotype; IEP expression pattern; ISO sequence orthology

A bone sarcoma that has material basis in cells derived from transformed cells that produce cartilage.

Genes annotated directly (7):
- FGFR3 (fibroblast growth factor receptor 3): ISO PMID:17907424
- TAF15 (TATA-box binding protein associated factor 15): IAGP PMID:10602519
- CHI3L1 (chitinase 3 like 1): IEP PMID:12598313
- SDHA (succinate dehydrogenase complex flavoprotein subunit A): IAGP from ClinVar PMID:20484225
- EXT1 (exostosin glycosyltransferase 1): EXP from CTD; IAGP from ClinVar; IAGP from OMIM; 9 more
- MTOR (mechanistic target of rapamycin kinase): disease progression, ISO PMID:22761648
- COL2A1 (collagen type II alpha 1 chain): EXP from CTD PMID:23770606; IAGP PMID:23770606

Further genes annotated to more specific terms (6):
- BCL2 (BCL2 apoptosis regulator)
- CD99 (CD99 molecule (Xg blood group))
- IL1A (interleukin 1 alpha)
- MKI67 (marker of proliferation Ki-67)
- NR4A3 (nuclear receptor subfamily 4 group A member 3)
- PDGFRA (platelet derived growth factor receptor alpha)

Identifier: DOID:3371
Synonyms: cartilaginous cancer; chondrosarcoma of bone; chondrosarcomas; primary chondrosarcoma of the bone
Parent terms: is a bone sarcoma
Child terms with annotated genes: mesenchymal chondrosarcoma (5); extraskeletal myxoid chondrosarcoma (2)
